GO term: dorsal root ganglion morphogenesis
Species: Mus musculus
Database: Gene Ontology annotations
Description: The developmental process by which a dorsal root ganglion is generated and organized.
Identifier: GO:1904835
Synonyms: ganglion of dorsal root morphogenesis; ganglion spinalis morphogenesis; spinal ganglion morphogenesis; spinal ganglion part of peripheral nervous system morphogenesis
Parent terms: is a ganglion morphogenesis; part of dorsal root ganglion development
Aspect: biological process
Evidence codes: IEA electronic annotation; IMP mutant phenotype

Genes annotated directly (2):
- Nrp1 (neuropilin 1): involved in, IMP (results in morphogenesis of dorsal root ganglion) PMID:19386662; IEA
- Nrp2 (neuropilin 2): involved in, IMP PMID:19386662; IEA
